Organism: Rattus norvegicus
Source: miEAA, miRWalk Pathways mature

microRNAs (7):
rno-miR-144-3p, rno-miR-221-3p, rno-miR-222-3p, rno-miR-290, rno-miR-29a-3p, rno-miR-29c-3p, rno-miR-98-5p

microRNA set: WP118 IL 7 signaling pathway
